Organism: Homo sapiens
Source: Alliance of Genome Resources disease annotations
Evidence codes: IAGP association of genotype and phenotype; IEA electronic annotation

Associated genes (1):
- ERCC5 (ERCC excision repair 5, endonuclease): implicated via orthology, IEA based on Ercc5 (Mmu) | implicated, IAGP

Disease: xeroderma pigmentosum group G
A xeroderma pigmentosum that has material basis in homozygous or compound heterozygous mutation in the ERCC5 gene on chromosome 13q33.
Identifier: DOID:0110849
Synonyms: xeroderma pigmentosum, complementation group G; XP7; XPG; XPGC; XP, group G
Parent terms: is a xeroderma pigmentosum
